# small heart

Organism: Mus musculus
Source: Mouse Genome Informatics, Mammalian Phenotype annotations of single-gene genotypes

reduced size of the heart relative to average

Genes whose perturbation gives this phenotype (102):
- Aktip (AKT interacting protein): Aktip<tm1a(EUCOMM)Hmgu>/Aktip<tm1a(EUCOMM)Hmgu> PMID:29635765
- Dagla (diacylglycerol lipase, alpha): Dagla<tm1a(EUCOMM)Wtsi>/Dagla<tm1a(EUCOMM)Wtsi>
- Ppp3cb (protein phosphatase 3, catalytic subunit, beta isoform): Ppp3cb<tm1Jmk>/Ppp3cb<tm1Jmk> PMID:11904392
- Fxr1 (FMR1 autosomal homolog 1): Fxr1<tm1Dln>/Fxr1<tm1Dln> PMID:15128702
- Disp3 (dispatched RND transporter family member 3): Disp3<em1(IMPC)Mbp>/Disp3<em1(IMPC)Mbp>
- Nono (non-POU-domain-containing, octamer binding protein): Nono<Gt(YHA266)Byg>/Y PMID:31634484
- Bicra (BRD4 interacting chromatin remodeling complex associated protein): Bicra<em1Hzhg>/Bicra<em1Hzhg> PMID:36745292; Bicra<em2Hzhg>/Bicra<em2Hzhg> PMID:36745292
- Kcnn4 (potassium intermediate/small conductance calcium-activated channel, subfamily N, member 4): Kcnn4<em1(IMPC)Ccpcz>/Kcnn4<em1(IMPC)Ccpcz>
- Tmem94 (transmembrane protein 94): Tmem94<em1Mcvm>/Tmem94<em1Mcvm> PMID:30526868
- Snx27 (sorting nexin family member 27): Snx27<tm1Lslo>/Snx27<tm1Lslo> PMID:21300787
- Dync1li1 (dynein cytoplasmic 1 light intermediate chain 1): Dync1li1<em1(IMPC)Tcp>/Dync1li1<+>
- Zswim8 (zinc finger SWIM-type containing 8): Zswim8<em1Jtm>/Zswim8<em1Jtm> PMID:37553261
- Gp2 (glycoprotein 2 zymogen granule membrane): Gp2<em1(IMPC)Mbp>/Gp2<em1(IMPC)Mbp>
- Hectd3 (HECT domain E3 ubiquitin protein ligase 3): Hectd3<tm1(NCOM)Cmhd>/Hectd3<tm1(NCOM)Cmhd>
- Postn (periostin, osteoblast specific factor): Postn<tm1Jmol>/Postn<tm1Jmol> PMID:17569887
- Vegfb (vascular endothelial growth factor B): Vegfb<tm1Gfk>/Vegfb<tm1Gfk> PMID:10666423
- Sox14 (SRY (sex determining region Y)-box 14): Sox14<em1(IMPC)Ccpcz>/Sox14<+>
- Pikfyve (phosphoinositide kinase, FYVE type zinc finger containing): Pikfyve<Gt(AT0926)Wtsi>/Pikfyve<Gt(AT0926)Wtsi> PMID:23047693
- Calr (calreticulin): Calr<tm1Mlk>/Calr<tm1Mlk> PMID:17112388
- Gja1 (gap junction protein, alpha 1): Gja1<tm4Kwi>/Gja1<tm4Kwi> PMID:15282340; Gja1<tm7(Gja2)Kwi>/Gja1<tm7(Gja2)Kwi> PMID:17408477
- Mapk7 (mitogen-activated protein kinase 7): Mapk7<tm1Wnt>/Mapk7<tm1Wnt> PMID:12221099
- Gh (growth hormone): Gh<tm1.1(KOMP)Vlcg>/Gh<tm1.1(KOMP)Vlcg>
- Lmod3 (leiomodin 3 (fetal)): Lmod3<em1(IMPC)Mbp>/Lmod3<+>
- Cdk13 (cyclin dependent kinase 13): Cdk13<tm1d(EUCOMM)Hmgu>/Cdk13<tm1d(EUCOMM)Hmgu> PMID:31440507
- Acoxl (acyl-Coenzyme A oxidase-like): Acoxl<em1(IMPC)Mbp>/Acoxl<em1(IMPC)Mbp>
- Nucb1 (nucleobindin 1): Nucb1<em1(IMPC)Mbp>/Nucb1<em1(IMPC)Mbp>
- Rpe (ribulose-5-phosphate-3-epimerase): Rpe<em1(IMPC)Mbp>/Rpe<+>
- Hspb7 (heat shock protein family B (small) member 7): Hspb7<tm1.2Chen>/Hspb7<tm1.2Chen> PMID:29078393
- Trappc1 (trafficking protein particle complex 1): Trappc1<em1(IMPC)Mbp>/Trappc1<+>
- Gapvd1 (GTPase activating protein and VPS9 domains 1): Gapvd1<em1(IMPC)Mbp>/Gapvd1<+>
- Lhcgr (luteinizing hormone/choriogonadotropin receptor): Lhcgr<tm1(KOMP)Vlcg>/Lhcgr<tm1(KOMP)Vlcg>
- Huwe1 (HECT, UBA and WWE domain containing 1): Huwe1<Gt(DC0732)Wtsi>/Y
- Prdm8 (PR domain containing 8): Prdm8<em1(IMPC)Wtsi>/Prdm8<em1(IMPC)Wtsi>
- Tie1 (tyrosine kinase with immunoglobulin-like and EGF-like domains 1): Tie1<tm1Sato>/Tie1<tm1Sato> PMID:7596437
- Itpa (inosine triphosphatase (nucleoside triphosphate pyrophosphatase)): Itpa<tm1Skmi>/Itpa<tm1Skmi> PMID:19498443
- Lats2 (large tumor suppressor 2): Lats2<tm1Noj>/Lats2<tm1Noj> PMID:17478426
- Mib1 (MIB E3 ubiquitin protein ligase 1): Mib1<tm1Kong>/Mib1<tm1Kong> PMID:16000382
- Ramp2 (receptor (calcitonin) activity modifying protein 2): Ramp2<tm1Kmca>/Ramp2<tm1Kmca> PMID:18097475
- Calcrl (calcitonin receptor-like): Calcrl<tm1Kmca>/Calcrl<tm1Kmca> PMID:16537897
- Trh (thyrotropin releasing hormone): Trh<em1(IMPC)Tcp>/Trh<em1(IMPC)Tcp>
- Ncstn (nicastrin): Ncstn<tm1Pcw>/Ncstn<tm1Pcw> PMID:12716934
- Lmna (lamin A): Lmna<tm2Stw>/Lmna<tm2Stw> PMID:12748643
- Kif6 (kinesin family member 6): Kif6<em1(IMPC)Ccpcz>/Kif6<em1(IMPC)Ccpcz>
- Zfp236 (zinc finger protein 236): Zfp236<em1(IMPC)Mbp>/Zfp236<+>
- Pole2 (polymerase (DNA directed), epsilon 2 (p59 subunit)): Pole2<em1(IMPC)Mbp>/Pole2<+>
- Rpl3l (ribosomal protein L3-like): Rpl3l<em1Jmol>/Rpl3l<em1Jmol> PMID:36733907
- Rttn (rotatin): Rttn<em1(IMPC)Tcp>/Rttn<+>
- Klhl40 (kelch-like 40): Klhl40<tm1(KOMP)Vlcg>/Klhl40<tm1(KOMP)Vlcg> PMID:24960163
- Gnas (GNAS complex locus): Gnas<Oedsml>/Gnas<+> PMID:11001929
- C1qtnf12 (C1q and tumor necrosis factor related 12): C1qtnf12<em1(IMPC)Mbp>/C1qtnf12<em1(IMPC)Mbp>
- Clasp1 (CLIP associating protein 1): Clasp1<em1(IMPC)Mbp>/Clasp1<+>
- Wdr11 (WD repeat domain 11): Wdr11<em1(IMPC)Mbp>/Wdr11<+>
- Tmem225 (transmembrane protein 225): Tmem225<em1(IMPC)Mbp>/Tmem225<em1(IMPC)Mbp>
- Rmrp (RNA component of mitochondrial RNAase P): Rmrp<em1(IMPC)Ccpcz>/Rmrp<+>
- Htra2 (HtrA serine peptidase 2): Htra2<tm1Jdo>/Htra2<tm1Jdo> PMID:15509788
- 3425401B19Rik (RIKEN cDNA 3425401B19 gene): 3425401B19Rik<em1Liyu>/3425401B19Rik<em1Liyu> PMID:38950288
- Luc7l (Luc7-like): Luc7l<em1(IMPC)Mbp>/Luc7l<em1(IMPC)Mbp>
- Nkx2-5 (NK2 homeobox 5): Nkx2-5<tm1.1Burg>/Nkx2-5<tm1.1Burg> PMID:28302382
- Mks1 (MKS transition zone complex subunit 1): Mks1<hlb614>/Mks1<hlb614> PMID:21045211
- Arid1b (AT-rich interaction domain 1B): Arid1b<em1Hzhu>/Arid1b<+> PMID:28695822
- Sinhcaf (SIN3-HDAC complex associated factor): Sinhcaf<tm1.2Hmd>/Sinhcaf<tm1.2Hmd> PMID:30070635
- Clcnkb (chloride channel, voltage-sensitive Kb): Clcnkb<em1(IMPC)Mbp>/Clcnkb<em1(IMPC)Mbp>
- Sack1h (scaffolding CK1 anchoring protein H): Fam83h<em1(IMPC)Ccpcz>/Fam83h<em1(IMPC)Ccpcz>
- Vcl (vinculin): Vcl<tm1Eda>/Vcl<tm1Eda> PMID:9486805
- Otx2 (orthodenticle homeobox 2): Otx2<tm1Pas>/Otx2<tm1Pas> PMID:7588062
- Cacna1i (calcium channel, voltage-dependent, alpha 1I subunit): Cacna1i<tm1b(KOMP)Wtsi>/Cacna1i<tm1b(KOMP)Wtsi>
- Wasf2 (WASP family, member 2): Wasf2<tm1Tta>/Wasf2<tm1Tta> PMID:12879075
- Ache (acetylcholinesterase): Ache<em1(IMPC)Mbp>/Ache<+>
- Acacb (acetyl-Coenzyme A carboxylase beta): Acacb<tm1.2Lowl>/Acacb<tm1.2Lowl> PMID:20368432
- Kdm1a (lysine (K)-specific demethylase 1A): Kdm1a<tm1(NCOM)Mfgc>/Kdm1a<+>
- Mrps12 (mitochondrial ribosomal protein S12): Mrps12<em2.2Afi>/Mrps12<em2.2Afi> PMID:31721250
- Mical2 (microtubule associated monooxygenase, calponin and LIM domain containing 2): Mical2<em1(IMPC)Tcp>/Mical2<em1(IMPC)Tcp>
- Kdm2a (lysine (K)-specific demethylase 2A): Kdm2a<tm1d(KOMP)Mtok>/Kdm2a<tm1d(KOMP)Mtok> PMID:25463925
- Pabir2 (PABIR family member 2): Pabir2<em1(IMPC)Ccpcz>/Pabir2<em1(IMPC)Ccpcz>
- Ccdc124 (coiled-coil domain containing 124): Ccdc124<tm1b(KOMP)Wtsi>/Ccdc124<tm1b(KOMP)Wtsi>
- Dcaf15 (DDB1 and CUL4 associated factor 15): Dcaf15<tm1a(EUCOMM)Hmgu>/Dcaf15<tm1a(EUCOMM)Hmgu>
- Aars1 (alanyl-tRNA synthetase 1): Aars1<sti>/Aars1<tm1Slac> PMID:25422440
- Foxm1 (forkhead box M1): Foxm1<tm1.1Rhc>/Foxm1<tm1.1Rhc> PMID:17366632
- Slc6a2 (solute carrier family 6 (neurotransmitter transporter, noradrenalin), member 2): Slc6a2<tm1b(EUCOMM)Hmgu>/Slc6a2<tm1b(EUCOMM)Hmgu>
- Mycn (Mycn proto-oncogene, bHLH transcription factor): Mycn<tm1Knd>/Mycn<tm1Knd> PMID:8404543; Mycn<tm1Jrt>/Mycn<tm1Par> PMID:8287798
- Adm (adrenomedullin): Adm<tm1Unc>/Adm<tm1Unc> PMID:11149956
- Thoc2 (THO complex 2): Thoc2<em1Gecz>/Y PMID:38331934
- Bcas3 (BCAS3 microtubule associated cell migration factor): Bcas3<tm1.1Msin>/Bcas3<tm1.1Msin> PMID:29618843
- Sptbn1 (spectrin beta, non-erythrocytic 1): Sptbn1<tm1a(EUCOMM)Wtsi>/Sptbn1<tm1a(EUCOMM)Wtsi> PMID:24064296
- Wt1 (WT1 transcription factor): Wt1<tm1Jae>/Wt1<tm1Jae> PMID:8395349
- Ephb4 (Eph receptor B4): Ephb4<tm1And>/Ephb4<tm1And> PMID:10518221
- Vps13b (vacuolar protein sorting 13B): Vps13b<em1(IMPC)Tcp>/Vps13b<em1(IMPC)Tcp>
- Kdm6a (lysine (K)-specific demethylase 6A): Kdm6a<Gt(RRA094)Byg>/Kdm6a<Gt(RRA094)Byg> PMID:23028370; Kdm6a<tm1b(EUCOMM)Wtsi>/Kdm6a<tm1b(EUCOMM)Wtsi> PMID:23028370
- Ddr2 (discoidin domain receptor family, member 2): Ddr2<tm1.1(cre/Esr1*)Rcow>/Ddr2<tm1.1(cre/Esr1*)Rcow> PMID:24993042
- Thra (thyroid hormone receptor alpha): Thra<tm1Syc>/Thra<+> PMID:15304375
- Or9g4 (olfactory receptor family 9 subfamily G member 4): Or9g4<em1(IMPC)Mbp>/Or9g4<em1(IMPC)Mbp>
- Nipbl (NIPBL cohesin loading factor): Nipbl<Gt(EUCE313f02)Hmgu>/Nipbl<+> PMID:27606604; Nipbl<Gt(EUCE313f02)1.2Hmgu>/Nipbl<+> PMID:27606604
- Ovol2 (ovo like zinc finger 2): Ovol2<tm1Sito>/Ovol2<tm1Sito> PMID:17573777
- Irag1 (inositol 1,4,5-triphosphate receptor associated 1): Irag1<em1(IMPC)Ccpcz>/Irag1<em1(IMPC)Ccpcz>
- Abhd17c (abhydrolase domain containing 17C): Abhd17c<em1(IMPC)Mbp>/Abhd17c<em1(IMPC)Mbp>
- Cand1 (cullin associated and neddylation disassociated 1): Cand1<em1(IMPC)Mbp>/Cand1<+>
- Tmem70 (transmembrane protein 70): Tmem70<tm1a(KOMP)Wtsi>/Tmem70<tm1a(KOMP)Wtsi> PMID:28173120
- Duox2 (dual oxidase 2): Duox2<em1(IMPC)Mbp>/Duox2<em1(IMPC)Mbp>
- G2e3 (G2/M-phase specific E3 ubiquitin ligase): G2e3<em1(IMPC)Tcp>/G2e3<em1(IMPC)Tcp>
- Cacna2d2 (calcium channel, voltage-dependent, alpha 2/delta subunit 2): Cacna2d2<em1(IMPC)Mbp>/Cacna2d2<em1(IMPC)Mbp>
- Map3k7 (mitogen-activated protein kinase kinase kinase 7): Map3k7<Gt(XB444)Byg>/Map3k7<Gt(XB444)Byg> PMID:16556914
- Kras (Kras proto-oncogene, GTPase): Kras<tm1Mok>/Kras<tm1Mok> PMID:9294608

Further genes annotated to more specific terms (230):
1700021F13Rik, Ace, Acsl4, Acta2, Acvrl1, Adgrg6, Agt, Agtr1a, Agtr2, Akap13, Ankrd17, Arhgap33, Ate1, Atp2a2, Atp8b1, b2b1163Clo, b2b1200Clo, b2b1430Clo, b2b1432Clo, b2b1519Clo, b2b1639Clo, b2b1709Clo, b2b1963Clo, b2b2736Clo, b2b3077.2Clo,
b2b3077Clo, b2b3183Clo, b2b464Clo, b2b520Clo, b2b635Clo, b2b913Clo, Bbs5, Bbx, Bmal1, Bmp10, Btaf1, Camk1d, Casz1, Ccdc93, Cfap20dc, Cfc1, Chst14, Cisd2, Clcn1, Cntrl, Commd9, Coq2, Crebbp, Csnk2a1, Cyp17a1,
Cyp51, Dedd, Dll4, Dnah5, Dnttip1, Dpp8, Duoxa2, Dyrk1a, Dytn, Egln1, Eif2b5, Eloa, Elovl5, Ep300, Epo, Epor, Esr1, Exoc3l2, Fadd, Fam120b, Fbln1, Fendrr, Fgf16, Fgf9, Fgfr2,
Flrt2, Fndc3a, Foxh1, Foxp1, Fundc1, Gab1, Gabrg2, Gata4, Gata5, Ghr, Ghrh, Ghrhr, Gipc1, Grin2d, Grk2, Gys1, Hand1, Hand2, Hand2os1, Hrh4, Htr2b, Igfbp2, Il2ra, Il6, Itgav,
Jarid2, Jmjd6, Jup, Kctd1, Kif3a, Kiss1r, Klf5, Krt26, Lemd2, Lep, Lepr, Letm1, Ly6g6d, Map3k3, Mapk11, Mapk6, Mbtd1, Mc3r, Mecom, Med1, Med24, Mef2c, Megf8, Men1, Mideas,
Mir145a, Mmachc, Mmp21, Mospd3, Myh10, Myl7, Naa10, Naca, Ncoa6, Nek8, Neurl4, Nf1, Nodal, Nos1, Notch1, Notch2, Nprl3, Nrg1, Ntf3, Nup153, Opa1, Pard3, Pbrm1, Pcyox1l, Pdcd10,
Pdcd6ip, Pdlim3, Pgap2, Pierce1, Pitx2, Pkp2, Plagl1, Pofut1, Por, Pparg, Ppargc1a, Ppia, Ppp1r12b, Prdm16, Rab28, Rab39b, Rbm24, Rbp4, Rbpj, Rbpms, Rcan1, Rhobtb3, Rnf14, Rreb1, Rxra,
Sap130, Sc5d, Sec24b, Sgcg, Shc1, Shroom3, Slc6a6, Slc8a1, Slc9a1, Slit2, Smyd1, Snord50a, Snord50b, Sparc, Spp1, Srsf5, Tab1, Tbx20, Tdg, Tead1, Tenm4, Terc, Tgfb2, Tgfbr3, Th,
Tkt, Tle4, Tlr2, Tmem248, Tmem67, Tnnc1, Topors, Tram1, Trim10, Tsc22d1, Tsnax, Ttc7, Ttn, Txnrd2, Ube3c, Ubp1, Usp12, Vcam1, Vegfa, Vps25, Wnk1, Wnt5a, Xirp2, Ythdc2, Ywhae,
Zfp36l1, Zfp521, Zfp593, Zfpm2, Zscan10

Identifier: MP:0002188
Synonyms: decreased heart size; reduced heart size
Parent terms: is a abnormal heart size
Child terms with annotated genes: ventricular hypoplasia (114); heart hypoplasia (101); decreased heart weight (117)
